PRALATREXATE
Homo sapiens, Probes & Drugs

Targets (7):
- DHFR (dihydrofolate reductase): substrate, inhibitor; biochemical pActivity 7.35; drug target
- FOLR1 (folate receptor alpha): cellular pActivity 6.78
- FPGS (folylpolyglutamate synthase): substrate
- PDF (peptide deformylase, mitochondrial): inhibitor
- SLC19A1 (solute carrier family 19 member 1): cellular pActivity 9.16
- SLC46A1 (solute carrier family 46 member 1): cellular pActivity 7.24
- TYMS (thymidylate synthetase): substrate, inhibitor
